# inner cell mass cell proliferation

Organism: Macaca mulatta
Source: Gene Ontology annotations
Aspect: biological process
Evidence codes: IEA electronic annotation

The proliferation of cells in the inner cell mass.

Genes annotated directly (1):
- ZPR1 (ZPR1 zinc finger): involved in, IEA

Identifier: GO:0001833
Parent terms: is a cell population proliferation; part of blastocyst growth
